Organism: Homo sapiens
Source: MSigDB 2026.2.Hs, GO biological process

Members (57):
USP9X, HSP90AB1, USP5, SGTA, EIF3H, USP7, KLHL40, PANO1, CBX4, NOP53, FHIT, UCHL5, USP38, HIPK2, DDRGK1, CSNK2B, TAF1, STYX, TRIM39, PRMT6, USP14, USP26, PHF20L1, MAP1A, HFE,
CSNK2A1, PSEN1, RPL11, RPL23, QRICH2, KAT2A, TTC36, TAF9, GIPC1, OGT, WDR20, STK33, UBXN1, RPL5, PML, RYBP, ARHGAP5-AS1, CAMLG, CSNK2A2, DMWD, WAC, CDKN2A, CCAR2, FBXO32, KAT2B,
PDCL3, BAG5, PARK7, TLK2, BAG6, RPS7, N4BP1

Gene set: GOBP_NEGATIVE_REGULATION_OF_UBIQUITIN_DEPENDENT_PROTEIN_CATABOLIC_PROCESS
negative regulation of ubiquitin-dependent protein catabolic process
Exact source: GO:2000059
